# R8

Organism: Caenorhabditis elegans
Source: Alliance of Genome Resources curated wild-type expression

Precursor of cells that form male sensory ray 8.

Genes expressed here (6):
- bro-1 (Core-binding factor subunit beta homolog bro-1): (Nematoda Life Stage, in situ reporter) PMID:17706957
- hlh-2 (Helix-loop-helix protein hlh-2): (Nematoda Life Stage, immunohistochemistry) PMID:11076762
- lin-32 (Protein lin-32): (Nematoda Life Stage, in situ reporter) PMID:18413715; (Nematoda Life Stage, in situ reporter) PMID:11003845; 1 more
- mab-20 (Semaphorin-2A): (Nematoda Life Stage, in situ reporter) PMID:10648234
- madd-2 (E3 ubiquitin-protein ligase TRIM9): (Nematoda Life Stage, in situ reporter) PMID:20627078
- rnt-1 (Runt-related transcription factor rnt-1): (Nematoda Life Stage, in situ reporter) PMID:16236764

Identifier: WBbt:0006939
Parent terms: is a ray precursor cell
